# coupling

Organism: Homo sapiens
Source: Harmonizome dataset GeneRIF Biological Term Annotations
Set type: biological term
Association: gene-biological term associations from literature-supported statements describing functions of genes
Measurement: association by literature curation

Genes (380):
H4C14, RGS4, SLC6A4, CRK, MYOCD, PPARD, HRH3, ATM, FHL2, MC1R, FCGR2B, FOXO3, CNR2, GABRB2, RET, DLG1, GABRR1, WASF2, DISC1, IRS1, HIF1AN, CXCR4, ADORA2A, IL2, CPLX1,
SEMA4D, SPTB, GRM6, FFAR1, RANBP9, TNF, OPRD1, ITPR1, CHRM2, HGF, DNMT3B, KCNA1, ESR2, CD34, RAB11FIP1, CD47, TRPM1, ERBB2, OSM, AGTR1, ITGAL, GNRHR, PTGER3, ZAP70, NCF4,
UHRF2, STIM2, SLC9A1, MRAP, BRAF, SEC23A, RIMS1, ARHGAP8, CD163, ALOX5, HP, PMAIP1, KCNMA1, RBM5, CHMP3, HTR1A, PTGER2, PIK3CG, FOXO1, BMP4, SSRP1, ATP7B, TBX18, PKLR, CACNA1S,
MTNR1B, BRIP1, PTPN3, PECAM1, CXCR1, SOS1, BCAR1, SHH, MAPK1, VAC14, EZH2, EHBP1, INS, SLC9A3, UCP2, GNAI1, RUNX2, RAMP2, SLC28A2, GPBAR1, SLC28A1, KCNJ6, TNFRSF1A, CD82, TRPC6,
ZNF804A, SSTR4, GNAO1, PTHLH, SLC12A2, SNX9, DRD3, TSC1, HTR2C, MTNR1A, TCERG1, FSHR, MUC5AC, EGFR, NR3C2, STAMBP, SLC9A2, MMP9, P2RY1, MCHR2, PML, JPH2, STIM1, KCNJ11, GRK2,
GJA1, ITGB3, NPR3, GABBR1, CNR1, PLA2G1B, PLEKHA8, CACNA1C, SYT2, MAP3K1, VHL, ESR1, GRM1, UBE2A, NELFB, FKBP1A, RAC1, NRG2, RIT1, GP1BA, P2RX7, KCNK3, MC4R, HNRNPK, SLC25A4,
BDKRB1, MAPK3, KCNA5, HIPK2, SLC11A2, ACKR1, HBA1, MYD88, KDR, FCGR2A, SLC26A5, CD300LB, GRIN1, DCAF7, GNAS, GJB2, BDKRB2, NAMPT, ULK1, SLC26A3, SCN9A, OPRM1, XRN2, SCN5A, PRKCE,
ADORA1, PELP1, MRAS, GAB1, SEC24B, CDH11, STAT3, CTTN, GPR35, CTNNB1, CHEK1, DBN1, CASP7, FFAR2, ADRB2, HSD17B3, PTGIR, SMO, CLU, TLR4, SCRIB, PTAFR, EDNRA, ITGAV, KCNQ4,
RYR2, CHRM1, KCNMB1, CD28, MYB, BMP2, AGR2, ADORA2B, GCH1, SLC6A1, CDK9, HBB, FASTKD3, NEWENTRY, ABCC8, F2RL1, GNA11, GJD2, CCNE1, CFTR, TICAM2, KCNQ1, GNRH1, ADIPOQ, ATP5PF,
HIF1A, TRAM2, XRN1, CDC25A, BRCA1, IKBKG, AGT, PLD2, PTGER1, MAPK14, ABCC1, ERBB4, P2RY12, LTB4R, CHRM3, ATG101, SYT1, MPO, GNAQ, CALCA, GORASP2, SLC25A20, TLR3, GRIN3A, ECPAS,
TNNI3, MYBPC2, ARRB2, VIPR1, CYP2C9, SH3GL1, PRKAA2, NFKBIA, MIF, PLXNB1, GPER1, S1PR3, ADRB1, GLI1, SPAST, PRKD1, F11, NOS1, MTOR, QDPR, VIPR2, APP, GJA3, CDH2, TLR2,
THBD, CDK6, APLN, HRH1, VAV2, DYSF, GFUS, SLC8A1, RAD18, PAK1, SLC22A5, ABI1, MCL1, TRPV1, ORAI1, ANO1, TSHR, TBXA2R, JPH1, NKRF, FFAR3, ARHGEF5, PNKD, TRIP6, SEC31A,
NFATC2, CRHR1, KCNT2, KCNMB2, APOE, HCRTR1, PROKR2, VEGFA, GJA5, DRD2, APLNR, SLC28A3, CABP1, CALCRL, CDKN2A, GPR65, ATG7, PRKCG, GCGR, TWIST2, IL2RA, GPSM1, RHOA, PRKCA, GLS,
MET, CKMT2, RB1, PAH, IQGAP1, TET1, PIK3CB, KCNH2, GRB2, GJC2, PIK3R1, PEA15, IL6, NOX1, ENG, TRPC1, NPSR1, TRPV4, ATP2A2, KCNIP3, NOS3, FKBP1B, RBBP8, C5AR2, CDC42,
TLX2, SEC13, TEK, CDKN1B, KSR1, CHERP, SPRY2, SLC6A3, SLC5A1, CASP3, RAB4A, SHC3, NBN, TP53, FURIN, HCK, MMP14, RYR1, ITPR2, CHRNA7, LIMS1, CABIN1, FES, TIPIN, GHR,
HTR2A, ADRA1B, CDH1, ACKR3, ABL1
